Mycobacterium avium subsp. paratuberculosis K-10: curated Gene Ontology annotations
Source: UniProt-GOA
Evidence codes: IDA direct assay; IPI physical interaction; ISS sequence or structural similarity

carbohydrate phosphorylation (biological process, GO:0046835)
- mak (Maltokinase): involved in, ISS

catechol-containing siderophore biosynthetic process (biological process, GO:0019540)
- mbtI (Salicylate synthase): involved in, ISS

hydrogen peroxide metabolic process (biological process, GO:0042743)
- MAP_2744c (Catalase-related peroxidase): involved in, IDA PMID:19827095

pentose-phosphate shunt, non-oxidative branch (biological process, GO:0009052)
- rpiB (Ribose-5-phosphate isomerase B): involved in, ISS

regulation of reactive oxygen species metabolic process (biological process, GO:2000377)
- MAP_2744c: involved in, IDA PMID:19827095

salicylic acid biosynthetic process (biological process, GO:0009697)
- mbtI: involved in, ISS

trehalose biosynthetic process (biological process, GO:0005992)
- mak: involved in, ISS

cell surface (cellular component, GO:0009986)
- groEL2 (Chaperonin GroEL 2): located in, ISS

cytoplasm (cellular component, GO:0005737)
- dnaN (Beta sliding clamp): located in, ISS

encapsulin nanocompartment (cellular component, GO:0140737)
- cyd (Probable cysteine desulfurase): located in, ISS
- MAP_0631c (Dye-decolorizing peroxidase): located in, ISS
- enc1 (Type 1 encapsulin shell protein): located in, ISS
- enc2 (Type 2A encapsulin shell protein): located in, ISS

extracellular region (cellular component, GO:0005576)
- esxC (ESAT-6-like protein EsxC): located in, ISS

alpha,alpha-trehalose-phosphate synthase (GDP-forming) activity (molecular function, GO:0047260)
- otsA (Trehalose-6-phosphate synthase): enables, ISS

alpha,alpha-trehalose-phosphate synthase (UDP-forming) activity (molecular function, GO:0003825)
- otsA: enables, ISS

chorismate mutase activity (molecular function, GO:0004106)
- mbtI: enables, ISS

cysteine desulfurase activity (molecular function, GO:0031071)
- cyd: enables, ISS

glutaminase activity (molecular function, GO:0004359)
- pdxT (Pyridoxal 5'-phosphate synthase subunit PdxT): enables, ISS

glycine-tRNA ligase activity (molecular function, GO:0004820)
- glyQS (Glycine--tRNA ligase): enables, ISS

heme binding (molecular function, GO:0020037)
- MAP_2744c: enables, IDA PMID:19827095; enables, IDA PMID:22104301

identical protein binding (molecular function, GO:0042802)
- MAP_2873c (acetyl-CoA carboxylase): enables, IPI with UniProtKB:Q73VY8 PMID:25383525

iron ion binding (molecular function, GO:0005506)
- MAP_2744c: enables, IDA PMID:19827095; enables, IDA PMID:22104301

isochorismate pyruvate lyase activity (molecular function, GO:0043904)
- mbtI: enables, ISS

isochorismate synthase activity (molecular function, GO:0008909)
- mbtI: enables, ISS

lactoperoxidase activity (molecular function, GO:0140825)
- MAP_0631c: enables, ISS

long-chain fatty acid [acyl-carrier-protein] ligase activity (molecular function, GO:0008922)
- mbtM (Medium/long-chain-fatty-acid--[acyl-carrier-protein] ligase MbtM): enables, ISS

magnesium ion binding (molecular function, GO:0000287)
- mbtI: enables, ISS

peroxidase activity (molecular function, GO:0004601)
- MAP_2744c: enables, IDA PMID:19827095

protein dimerization activity (molecular function, GO:0046983)
- glyQS: enables, ISS

protein homodimerization activity (molecular function, GO:0042803)
- pheA (Prephenate dehydratase): enables, ISS

pyridoxal 5'-phosphate synthase (glutamine hydrolysing) activity (molecular function, GO:0036381)
- pdxT: enables, ISS

ribose-5-phosphate isomerase activity (molecular function, GO:0004751)
- rpiB: enables, ISS
